Bacterial Protective antigen (Bact pagA)
Therapeutic Target Database, successful target

Gene: Bact pagA
Synonyms: pagA; PA of Bacillus anthracis; Bacterial toxins translocating protein; Bacterial anthracis protective antigen; Bact PA83; Bact PA-83
Class: Bacillus anthracis protective antigen
Function: One of the three proteins composing the anthrax toxin, the agent which infects many mammalian species and that may cause death. PA binds to a receptor (ATR) in sensitive eukaryotic cells, thereby facilitating the translocation of the enzymatic toxin components, edema factor and lethal factor, across the target cell membrane. PA associated with LF causes death wheninjected, PA associated with EF produces edema. PA induces immunity to infection with anthrax.

Drugs by highest clinical status
Approved: Raxibacumab (modulator)
Phase 1: Valortim; AVP-21D9; IQ-DAA (modulator)
Discontinued in Phase 1: Anthrax vaccine
